hypersensitivity reaction type i disease
Homo sapiens, Harmonizome dataset DISEASES Text-mining Gene-Disease Association Evidence Scores

An immune system disease that is an exaggerated immune response to allergens, such as insect venom, dust mites, pollen, pet dander, drugs or some foods. (Human Disease Ontology, DOID_1205)

Set type: disease
Association: gene-disease associations from automated text-mining of biomedical literature
Measurement: association by text-mining

Genes (554):
PFN4, PFN1, PFN2, MS4A2, PDC, VIT, CSN1S1, PDCL, CD4, CD63, IL4, RNASE3, CD79A, TPM1, FOXP3, LALBA, SCP2, TSLP, IL5, ALB, IGHE, FCER1A, HRH1, FLG, SLC5A8,
FCER2, INS, STAT6, PVALB, IL13, CCL17, CCR3, TLR9, EPX, GATA3, TLR2, STING1, HRH4, CCL11, IL10, HDC, TGFB1, EHF, TLR4, RCOR1, NELFCD, TAC1, CSN3, TPT1, CSF2,
CMA1, CD86, ICAM1, FLNC, TNF, LOXL1, CD80, IL4R, ATP12A, ATP4A, PTGDR2, LYZ, SYK, NPS, CD40, LCT, NRL, PTGDS, CTLA4, CCL22, TBX21, CD300A, TIMD4, RNASE2, YBX2,
PPP1R14A, ALK, MINDY3, FBXO17, CD40LG, NPSR1, TSPO, CCL13, IL2, PCLAF, TNFSF4, BIK, CD19, IL33R, CSN2, CD69, ARHGAP42, SARS1, IL9, IL7R, CCL26, PHF11, TARS1, SCGB1A1, LYN,
LTF, TLR7, POMC, IL3, HHAT, ACE, PDCL2, HPGDS, IL1B, CD1D, CHIA, C5AR1, KNG1, IL33, CLC, ITGAE, FAIM, NDUFA5, ADGRG6, FCGR2B, MYD88, ALOX5, IFNG, HLA-DRB5, VIP,
ADAM33, VCAM1, DPT, CRISP2, CD200R1, CCR5, TLR3, TLR1, ACP1, HLA-DRB1, CHIT1, PARP6, IL31, CD276, CXCR3, MPO, TLR6, LARS1, OSTC, CCL1, IL6, TLR5, ITGAM, SPINK5, HLA-C,
NGF, TLR10, HNMT, IQGAP3, PTGS2, ECPAS, PIK3R6, OR52J3, PTGDR, ACTG1, CPA3, SERPING1, CCL3, IDO1, GSTA1, FERRY3, CD83, IL18, YJU2B, ENPP3, GSTA3, C3AR1, GSTA2, CD164, GSTA4,
CCR8, FCER1G, CARD17P, NDUFV1-DT, CCL2, HLA-B, F2RL1, SMR3B, TCHH, PALD1, CCL4, CISH, RENBP, DPP10, CPA4, HLA-DRB4, CCL7, NUDT5, TMEM45A, SELPLG, TRAC, CDIPT, SERPINA4, CCL27, ALPG,
ALPP, ALPL, PXYLP1, HLA-DPB1, CRP, GZMB, SCGB3A2, IL17RB, TES, MMD, GAB2, IL2RA, HLA-A, F2, PNMA1, RPLP2, CCL5, HRH2, ASRGL1, CRLF2, LTC4S, PIK3CG, SELL, LAG3, USF2,
ADAM8, CCR7, FYN, JUN, CXCL11, CCL18, NR3C1, TTC6, HLA-DQB3, GAB3, VAMP7, TPSD1, SOCS3, CD48, HM13, IVNS1ABP, STAP2, LILRB2, LEP, MRC1, SFTPA1, SFTPD, RORC, MED22, SART1,
VSTM1, IL17A, CYSLTR1, DERL1, ADRB2, CCL24, HLA-DQA1, RLN3, ELP5, AICDA, NFIL3, PHLDB1, CD27, ITK, NBPF15, CXCL10, CD5, LCP2, GAPT, LCN1, AKR1E2, SOD2, SYAP1, KLK7, SOCS5,
NFATC2, CCDC26, AHR, NBPF9, IFNA1, PTGS1, OCM2, FOS, FASLG, CCL8, TLR8, LGALS9, ORMDL3, NDUFS7, LY96, ACTC1, FCGR1A, TNFRSF18, NFKB2, BTK, HBA2, LTA, ENO3, IL22, CCL20,
SPRR2B, SNAP23, KLK5, PIK3CD, FBXO11, DARS1, IL16, RARA, IRF4, PAG1, RAX2, PSAT1, PDE4A, CXCL8, NLRP3, IL1A, POLN, CALCA, PPT1, SRGN, DEFB104B, PRF1, ORMDL2, MADCAM1, C3,
HECW1, CD1C, CRLS1, NFKBIA, TPI1, PARP8, SELE, TSKU, AKT1, NFKBIZ, COL6A5, ITGA4, MIXL1, PARM1, CSF2RA, CYSLTR2, RAB26, GP2, USP4, PARP14, DECR1, HLA-G, IFNL1, CD200, MUC5B,
MED28, DEFB4A, BTC, XCL1, PARP10, MGAM, TACR1, GPR160, FCGR2A, FAM120B, LIM2, NCAM1, IL25, NOD2, DAZAP2, PRRC2A, ACP3, CXCL1, CLEC2D, COLEC11, SPP1, NACA3P, GLB1, NTS, ELANE,
CX3CR1, TNS1, PTAFR, RTEL1, FCGRT, WDFY2, MBL2, ORMDL1, PPP1R12B, VMAC, INPP5D, GSDMC, GSTM2, CD34, IARS1, STAT3, C5AR2, CLPX, NUTM1, KLK1, CCR6, BDNF, LAT2, TRIM37, TXLNG,
IRF7, IL32, TIGIT, ACSL1, SRC, CD180, CPLX4, ARHGEF16, SRPX2, WDR11, OR10T2, RAB37, PIGR, TUBGCP4, LILRA4, MICU1, OR4F29, RIT2, VAMP8, CPA5, BPIFA1, GSTM1, KLK4, DHDH, SDF4,
PIDD1, MEFV, CD44, GART, SLC5A7, KCNK6, WAPL, CALML5, BTLA, MACF1, F12, CD38, FN1, CTSS, JAK2, FBXW2, MRGPRX2, ODF2, CD209, ITGA2, SFTPA2, NHLH2, ADSS2, PARP4, IKZF4,
F3, HMGB1, HLA-DQB1, PTGR1, HCCAT5, PDSS1, ABCF1, CD68, IL12B, KCNE4, PEG3, IL1RN, RAB28, CRH, MAPK8, ADAT3, PRDX6, NMRK2, HP, OCM, GSTP1, TFRC, AADACL3, FOXRED1, LAT,
HPR, LBP, PLCL1, ACKR1, CD300LF, MAP1S, NTM, LGALS3, AREG, TGFB2, AASDHPPT, OTP, CD2, PMM1, GZMA, ITM2B, TRIM16, IL18R1, TYR, PER1, GSTT4, GSTT1, ITGAL, HBEGF, MARCHF7,
CYP11A1, PIGT, FGD1, D2HGDH, LILRB4, CXCL9, NKTR, DOCK8, FCN1, DCSTAMP, MYBPC1, RHOA, MASP1, RUNX3, MASP2, EPGN, MEGF6, HSPB8, PPIC, ID2, GPS1, SLC6A7, PRNT, CSNK2B, BET1,
MYLK, CLDN2, STPG1, MYLK3, NFAT5, IMPACT, IGLV9-49, TXN, TRPM3, RAB25, SERPINB6, TAS1R1, IGLV5-48, MAEA, AQP8, SPHK1, FAP, SERPINB8, CYP20A1, TACR3, PRDX5, CENPS, TREH, ACADS, SLC16A4,
SPHK2, ASL, OSCAR, SLC16A3
